# xenobiotic export from cell

Organism: Gallus gallus
Source: Gene Ontology annotations
Aspect: biological process
Evidence codes: IEA electronic annotation

The directed movement of a xenobiotic from a cell, into the extracellular region. A xenobiotic is a compound foreign to the organism exposed to it. It may be synthesized by another organism (like ampicilin) or it can be a synthetic chemical.

Genes annotated directly (2):
- ABCA3 (ATP binding cassette subfamily A member 3): involved in, IEA
- ABCB11 (ATP binding cassette subfamily B member 11): involved in, IEA

Further genes annotated to more specific terms (6):
- RALBP1 (ralA binding protein 1)
- OSCP1 (organic solute carrier partner 1)
- ABCB1LA (ATP-binding cassette, sub-family B (MDR/TAP), member 1-like A)
- SLC47A2 (solute carrier family 47 member 2)
- SLC22A18 (solute carrier family 22 member 18)
- SLC47A1 (solute carrier family 47 member 1)

Identifier: GO:0046618
Parent terms: is a xenobiotic transport; is a transmembrane transport; is a export from cell
Child terms with annotated genes: xenobiotic detoxification by transmembrane export across the plasma membrane (6)
